Organism: Rattus norvegicus
Source: Gene Ontology annotations
Aspect: biological process
Evidence codes: IBA biological aspect of ancestor; IEA electronic annotation; ISO sequence orthology

Genes annotated directly (5):
- Haao (3-hydroxyanthranilate 3,4-dioxygenase): involved in, IBA; IEA; ISO
- Htt (huntingtin): acts upstream of or within, ISO
- Ido1 (indoleamine 2,3-dioxygenase 1): involved in, ISO
- Kmo (kynurenine 3-monooxygenase): involved in, IEA; ISO
- Kynu (kynureninase): involved in, IEA; ISO

GO term: quinolinate biosynthetic process
The chemical reactions and pathways resulting in the formation of quinolinate, the anion of quinolinic acid, also known as 2,3-pyridinedicarboxylic acid.
Identifier: GO:0019805
Synonyms: quinolinate anabolism; quinolinate biosynthesis; quinolinate formation; quinolinate synthesis
Parent terms: is a dicarboxylic acid biosynthetic process; is a quinolinate metabolic process; is a pyridine-containing compound biosynthetic process
